Organism: Homo sapiens
Source: Harmonizome dataset GO Molecular Function Annotations 2023
Set type: molecular function
Association: gene-molecular function associations from curated gene annotations
Measurement: association by literature curation

Genes (8):
SPG21, PLSCR1, LCK, CD22, PLSCR4, IL16, HLA-DRB1, CD74

Gene list: CD4 receptor binding
Interacting selectively and non-covalently with a CD4, a receptor found on the surface of T cells, monocytes and macrophages. (Gene Ontology, GO_0042609)
Link: http://amigo.geneontology.org/amigo/term/GO:0042609
